peptidyl-lysine modification (GO:0018205)
Caenorhabditis elegans, WormEnrichr library Coexpression Predicted GO Biological Process 2018

Set type: genes predicted for the term from their co-expression with genes already linked to it

Genes (90):
- act-2 (Actin-2)
- air-1 (Aurora kinase)
- ani-1 (Anillin-like protein 1)
- ari-1.4 (Ariadne domain-containing protein;RBR-type E3 ubiquitin transferase)
- bath-41 (BTB and MATH domain-containing protein 41)
- bath-42 (BTB and MATH domain-containing protein 42)
- bub-3 (Mitotic checkpoint protein bub-3)
- cdc-25.1 (M-phase inducer phosphatase cdc-25.1)
- cdk-1 (Cyclin-dependent kinase 1)
- ced-2 (Cell death abnormality protein 2;SH3 domain-containing protein)
- cfp-1 (CXXC-type zinc finger protein 1)
- cpna-3 (VWFA domain-containing protein)
- crml-1 (CARMIL pleckstrin homology domain-containing protein)
- cyb-1 (G2/mitotic-specific cyclin-B1)
- cyb-2.1 (G2/mitotic-specific cyclin-B)
- cyb-2.2 (Cyclin N-terminal domain-containing protein)
- daf-18 (Phosphatidylinositol 3,4,5-trisphosphate 3-phosphatase and dual-specificity protein phosphatase daf-18)
- dhfr-1 (Putative dihydrofolate reductase)
- dscc-1 (Sister chromatid cohesion protein DCC1)
- dvc-1 (DNA-dependent metalloprotease dvc-1)
- efl-1 (E2F/DP family winged-helix DNA-binding domain-containing protein)
- ensa-1 (mRNA stability protein)
- ergo-1 (Piwi domain-containing protein;Piwi-like protein ergo-1)
- eri-1 (3'-5' exonuclease eri-1)
- F56F11.4 (AAA+ ATPase domain-containing protein)
- fem-2 (Protein phosphatase fem-2)
- fem-3 (Sex-determination protein fem-3)
- fsn-1 (F-box/SPRY domain-containing protein 1)
- gld-3 (Defective in germ line development protein 3)
- gtf-2H2C (General transcription factor IIH subunit 2)
- hat-1 (Histone acetyltransferase type B catalytic subunit)
- hsr-9 (Protein hsr-9)
- icp-1 (Inner centromere protein ARK-binding domain-containing protein)
- ifet-1 (Translational repressor ifet-1)
- imb-2 (Importin N-terminal domain-containing protein)
- isw-1 (Chromatin-remodeling complex ATPase chain isw-1)
- lag-1 (Suppressor of hairless protein homolog)
- lex-1 (Tat-binding homolog 7)
- lin-54 (CRC domain-containing protein;Protein lin-54)
- mcm-10 (Protein MCM10 homolog)
- mcm-4 (DNA replication licensing factor mcm-4)
- mcm-7 (DNA replication licensing factor MCM7)
- mdt-8 (Mediator of RNA polymerase II transcription subunit 8)
- meg-1 (Protein meg-1)
- meg-2 (Protein meg-2)
- mei-1 (Meiotic spindle formation protein mei-1)
- mex-6 (Zinc finger protein mex-6)
- mre-11 (Double-strand break repair protein mre-11)
- mrg-1 (Mortality factor related protein 1)
- mut-7 (Exonuclease mut-7)
- nasp-2 (Tetratricopeptide SHNi-TPR domain-containing protein)
- npp-10 (Nuclear pore complex protein Nup98)
- npp-18 (Nucleoporin SEH1)
- npp-19 (Nucleoporin NUP35)
- pbs-7 (Proteasome subunit beta)
- pcn-1 (Proliferating cell nuclear antigen)
- pie-1 (Pharynx and intestine in excess protein 1)
- pig-1 (Maternal embryonic leucine zipper kinase)
- pigv-1 (GPI mannosyltransferase pigv-1)
- plk-1 (Serine/threonine-protein kinase plk-1)
- pos-1 (RNA-binding protein pos-1)
- prp-18 (Pre-mRNA-splicing factor 18)
- prp-19 (Pre-mRNA-processing factor 19)
- rad-51 (DNA repair protein RAD51 homolog)
- ran-1 (GTP-binding nuclear protein ran-1)
- rcor-1 (REST corepressor rcor-1)
- rfc-3 (Replication factor C subunit 3)
- rpa-2 (Replication protein A C-terminal domain-containing protein)
- rpt-1 (26S proteasome regulatory subunit 7)
- rpt-5 (26S protease regulatory subunit 6A)
- snpc-1.2 (SNAPc (Small Nuclear RNA Activating Complex) homolog)
- spn-4 (RRM domain-containing protein)
- ssup-72 (RNA polymerase II subunit A C-terminal domain phosphatase ssup-72)
- sun-1 (Sun domain-containing protein 1)
- sup-17 (Disintegrin and metalloproteinase domain-containing protein 10 homolog)
- sur-6 (Serine/threonine-protein phosphatase 2A regulatory subunit sur-6)
- sut-6 (FHA domain-containing protein)
- T19H12.2 (Acidic leucine-rich nuclear phosphoprotein 32-related protein 2)
- tbc-2 (PH domain-containing protein)
- tbg-1 (Tubulin gamma chain)
- tbp-1 (TATA-box-binding protein)
- tdpt-1 (5'-tyrosyl-DNA phosphodiesterase)
- tim-1 (Protein timeless homolog)
- tsp-12 (Tetraspanin-12)
- usip-1 (U6 snRNA-specific terminal uridylyltransferase)
- vps-39 (CNH domain-containing protein;Vacuolar protein sorting-associated protein 39 homolog)
- wee-1.3 (Membrane-associated tyrosine- and threonine-specific cdc2-inhibitory kinase wee-1.3)
- zen-4 (Kinesin-like protein)
- zipt-2.4 (Zinc transporter ZIP3)
- ztf-8 (C2H2-type domain-containing protein)
